Organism: Homo sapiens
Source: Enrichr library Rummagene transcription factors
Set type: gene sets mined from supplementary tables of open-access papers
Resource: https://rummagene.com/

Genes (119):
AKR1C1 AKR1C2 AKR1C3 AKR1C4 ALDOA ANKRD28 ANXA2 ANXA2P2 AREG ARHGAP11A ARHGAP29 ARL6IP1 ATAD2 ATP5F1B AURKB BNIP3 CCNB1 CCNB2 CDC20 CDCA4 CDCA5 CDK1 CDKN3 CITED2 CKB
CLDN4 CLIC3 DDIT4 DLGAP5 E2F1 EIF4EBP1 ENO1 FAM111A FDFT1 FDPS FEN1 FOSL1 G0S2 GAPDH H1-4 H2AC20 H2AC4 H2AC8 H4C1 H4C11 H4C12 H4C13 H4C14 H4C15 H4C16
H4C2 H4C3 H4C4 H4C5 H4C6 H4C8 H4C9 HMGA1 HSPA5 HSPB1 ID1 ID2 ID3 IER2 IER3 IFIT1 IFIT1B IFIT2 IFIT3 IGFBP6 IGFBP7 INSIG1 ISG15 KLF6 KRT19
KRT7 LAPTM4A LDHA LMNA LSM2 MDH1 MRPL14 MYL12A MYL12B NMU NQO1 NSD2 PCLAF PGK1 PIF1 PKM PLIN3 PRDX1 PSMA4 PSMB1 PTMS PTTG1 PTTG2 PTTG3P RPS29
RRM2 SAC3D1 SCD SERPINE1 SRM STMN1 TAX1BP1 TCF19 TIMM8A TMEM158 TOP2A TPI1 TUBA1B TUBB4B UBB UBE2C UBE2S UCP2 ZFP36L1

Gene set: PMC6917500-elife-47110-supp1.xlsx-Table K-Table K Differential Gene Expression Of G2 M-phase Invasion Cells And The Cells Treated With DMSO SKI-73 And SKI-73N SKI
Study: PMC6917500
